Organism: Homo sapiens
Source: miEAA, miRWalk GO mature

microRNAs (10):
- hsa-miR-124-3p
- hsa-miR-155-3p
- hsa-miR-16-5p
- hsa-miR-26b-5p
- hsa-miR-324-5p
- hsa-miR-335-5p
- hsa-miR-378a-3p
- hsa-miR-615-3p
- hsa-miR-92b-3p
- hsa-miR-98-5p

microRNA set: GO0045824 negative regulation of innate immune response
